Organism: Homo sapiens
Source: miEAA, miRWalk GO mature

microRNAs (23):
- hsa-miR-1-3p
- hsa-miR-122-5p
- hsa-miR-124-3p
- hsa-miR-128-3p
- hsa-miR-149-5p
- hsa-miR-151a-3p
- hsa-miR-155-5p
- hsa-miR-16-5p
- hsa-miR-188-5p
- hsa-miR-18a-5p
- hsa-miR-192-5p
- hsa-miR-193b-3p
- hsa-miR-215-5p
- hsa-miR-23b-3p
- hsa-miR-26b-5p
- hsa-miR-30a-5p
- hsa-miR-320a-3p
- hsa-miR-34a-5p
- hsa-miR-423-3p
- hsa-miR-744-5p
- hsa-miR-92a-3p
- hsa-miR-93-3p
- hsa-miR-941

microRNA set: GO0040020 regulation of meiosis
